Organism: Homo sapiens
Source: singleCellBase
Tissue: Pancreas

Markers, PMID 31699795 (3):
IGHA1, MZB1, CD79A

Cell type: B cells, Pancreas
Papers: Single-Cell RNA Sequencing Reveals Stromal Evolution into LRRC15+ Myofibroblasts as a Determinant of Patient Response to Cancer Immunotherapy
